GO term: protein homotetramerization
Species: Caenorhabditis elegans
Database: Gene Ontology annotations
Description: The formation of a protein homotetramer, a macromolecular structure consisting of four noncovalently associated identical subunits.
Identifier: GO:0051289
Synonyms: protein homotetramer assembly; protein homotetramer biosynthesis; protein homotetramer biosynthetic process; protein homotetramer formation
Parent terms: is a protein homooligomerization; is a protein tetramerization
Aspect: biological process
Evidence codes: IEA electronic annotation

Genes annotated directly (1):
- crtc-1 (CREB-regulated transcription coactivator 1 homolog): involved in, IEA
